GO term: stem cell factor receptor activity
Species: Macaca mulatta
Database: Gene Ontology annotations
Description: Combining with stem cell factor (SCF) receptor ligand and transmitting the signal from one side of the membrane to the other to initiate a change in cell activity by catalysis of the reaction: ATP + a protein-L-tyrosine = ADP + a protein-L-tyrosine phosphate. Stem cell factor is a cytokine that stimulates mast cell growth and differentiation.
Identifier: GO:0005020
Synonyms: KIT ligand receptor activity; KL receptor activity; SCF receptor activity
Parent terms: is a transmembrane receptor protein tyrosine kinase activity
Aspect: molecular function
Evidence codes: IEA electronic annotation

Genes annotated directly (1):
- KIT (KIT proto-oncogene, receptor tyrosine kinase): enables, IEA
